# UDP-N-acetyl-D-galactosamine biosynthesis II

Organism: Mus musculus
Source: MouseCyc, ConsensusPathDB

Genes (7):
Pgm3, Uap1, Gnpda1, Pgm2, Gale, Gnpnat1, Gnpda2
